Organism: Homo sapiens
Source: Enrichr library Rare Diseases AutoRIF Gene Lists
Set type: genes associated with a disease
Resource: https://amp.pharm.mssm.edu/geneshot/

Genes (110):
- AHR (aryl hydrocarbon receptor)
- ALAD (aminolevulinate dehydratase)
- APOA1 (apolipoprotein A1)
- ATF4 (activating transcription factor 4)
- ATG5 (autophagy related 5)
- ATG7 (autophagy related 7)
- BAD (BCL2 associated agonist of cell death)
- BAX (BCL2 associated X, apoptosis regulator)
- C2 (complement C2)
- C3 (complement C3)
- CA2 (carbonic anhydrase 2)
- CASP3 (caspase 3)
- CASP9 (caspase 9)
- CCL2 (C-C motif chemokine ligand 2)
- CCL4 (C-C motif chemokine ligand 4)
- CD4 (CD4 molecule)
- CD68 (CD68 molecule)
- CHAD (chondroadherin)
- COQ9 (coenzyme Q9)
- CXCL2 (C-X-C motif chemokine ligand 2)
- CYP11A1 (cytochrome P450 family 11 subfamily A member 1)
- CYP1A1 (cytochrome P450 family 1 subfamily A member 1)
- CYP1A2 (cytochrome P450 family 1 subfamily A member 2)
- CYP2E1 (cytochrome P450 family 2 subfamily E member 1)
- DDIT3 (DNA damage inducible transcript 3)
- DDT (D-dopachrome tautomerase)
- DIO1 (iodothyronine deiodinase 1)
- DIO2 (iodothyronine deiodinase 2)
- DIO3 (iodothyronine deiodinase 3)
- DSP (desmoplakin)
- DTNB (dystrobrevin beta)
- EPHX1 (epoxide hydrolase 1)
- FAS (Fas cell surface death receptor)
- FOXP3 (forkhead box P3)
- FRY (FRY microtubule binding protein)
- G6PD (glucose-6-phosphate dehydrogenase)
- GALE (UDP-galactose-4-epimerase)
- GAN (gigaxonin)
- GFAP (glial fibrillary acidic protein)
- GPT (glutamic--pyruvic transaminase)
- GPX1 (glutathione peroxidase 1)
- GPX2 (glutathione peroxidase 2)
- GPX3 (glutathione peroxidase 3)
- GPX4 (glutathione peroxidase 4)
- GSS (glutathione synthetase)
- GSTP1 (glutathione S-transferase pi 1)
- HEBP1 (heme binding protein 1)
- HFE (homeostatic iron regulator)
- HGS (hepatocyte growth factor-regulated tyrosine kinase substrate)
- HIRA (histone cell cycle regulator)
- HMGB1 (high mobility group box 1)
- HMOX1 (heme oxygenase 1)
- HPN (hepsin)
- HPRT1 (hypoxanthine phosphoribosyltransferase 1)
- ICAM1 (intercellular adhesion molecule 1)
- IL1B (interleukin 1 beta)
- KEAP1 (kelch like ECH associated protein 1)
- KIT (KIT proto-oncogene, receptor tyrosine kinase)
- KLK4 (kallikrein related peptidase 4)
- KY (kyphoscoliosis peptidase)
- LCN2 (lipocalin 2)
- LPO (lactoperoxidase)
- MAG (myelin associated glycoprotein)
- MAL (mal, T cell differentiation protein (MAL blood group))
- MALL (mal, T cell differentiation protein like)
- MARCO (macrophage receptor with collagenous structure)
- MPO (myeloperoxidase)
- NFE2L2 (NFE2 like bZIP transcription factor 2)
- NODAL (nodal growth differentiation factor)
- NOS2 (nitric oxide synthase 2)
- NPS (neuropeptide S)
- PAM (peptidylglycine alpha-amidating monooxygenase)
- PCNA (proliferating cell nuclear antigen)
- PCNT (pericentrin)
- PDC (phosducin)
- POR (cytochrome p450 oxidoreductase)
- PRDX6 (peroxiredoxin 6)
- PRKN (parkin RBR E3 ubiquitin protein ligase)
- PTGES (prostaglandin E synthase)
- PTGS2 (prostaglandin-endoperoxide synthase 2)
- RELA (RELA proto-oncogene, NF-kB subunit)
- REN (renin)
- SCAP (SREBF chaperone)
- SELENOF (selenoprotein F)
- SELENOK (selenoprotein K)
- SELENOM (selenoprotein M)
- SELENON (selenoprotein N)
- SELENOO (selenoprotein O)
- SELENOP (selenoprotein P)
- SELENOT (selenoprotein T)
- SMS (spermine synthase)
- SOD1 (superoxide dismutase 1)
- SOD2 (superoxide dismutase 2)
- SRI (sorcin)
- STAR (steroidogenic acute regulatory protein)
- STRADA (STE20 related adaptor alpha)
- STS (steroid sulfatase)
- TG (thyroglobulin)
- TGFB1 (transforming growth factor beta 1)
- TLE5 (TLE family member 5, transcriptional modulator)
- TNF (tumor necrosis factor)
- TOX (thymocyte selection associated high mobility group box)
- TP53 (tumor protein p53)
- TXNRD1 (thioredoxin reductase 1)
- TXNRD2 (thioredoxin reductase 2)
- TXNRD3 (thioredoxin reductase 3)
- VIP (vasoactive intestinal peptide)
- VIT (vitrin)
- VWF (von Willebrand factor)
- YWHAZ (tyrosine 3-monooxygenase/tryptophan 5-monooxygenase activation protein zeta)

Gene list: Selenium poisoning
